# decreased nuclear pore density

Organism: Schizosaccharomyces pombe
Source: PomBase single-locus phenotype annotations

A physical cellular phenotype observed in the vegetative growth phase of the life cycle in which a cell contains fewer nuclear pore complexes than normal.

Genes whose perturbation gives this phenotype (1):
- vps4 (AAA family ATPase Vps4): vps4delta (deletion, microscopy) PMID:28242692

Identifier: FYPO:0006018
Synonyms: decreased NPC density; decreased nuclear pore complex density; decreased nuclear pore density during mitotic cell cycle; decreased nuclear pore density during vegetative growth; nuclear pore complexes present in decreased number; nuclear pores present in decreased number
Parent terms: is a abnormal subcellular component during vegetative growth
